Organism: Homo sapiens
Source: Harmonizome dataset GO Biological Process Annotations 2023
Set type: biological process
Association: gene-biological process associations from curated gene annotations
Measurement: association by literature curation

Genes (7):
- AADAC (arylacetamide deacetylase)
- APOC2 (apolipoprotein C2)
- PNPLA2 (patatin like domain 2, triacylglycerol lipase)
- APOA4 (apolipoprotein A4)
- ABHD5 (abhydrolase domain containing 5, lysophosphatidic acid acyltransferase)
- APOA5 (apolipoprotein A5)
- DAGLB (diacylglycerol lipase beta)

Set: positive regulation of triglyceride catabolic process
Any process that increases the frequency, rate, or extent of the chemical reactions and pathways resulting in the breakdown of triglyceride. (Gene Ontology, GO_0010898)
Link: http://amigo.geneontology.org/amigo/term/GO_0010898
